# mitotic cytokinesis

Organism: Arabidopsis thaliana
Source: Gene Ontology annotations
Aspect: biological process
Evidence codes: IBA biological aspect of ancestor; IMP mutant phenotype

A cell cycle process that results in the division of the cytoplasm of a cell after mitosis, resulting in the separation of the original cell into two daughter cells.

Genes annotated directly (3):
- POK1 (phragmoplast orienting kinesin 1): involved in, IMP PMID:16682350; IBA
- POK2 (phragmoplast orienting kinesin 2): involved in, IMP PMID:16682350; IBA
- AT2G28620 (P-loop containing nucleoside triphosphate hydrolases superfamily protein): involved in, IMP PMID:26745275

Further genes annotated to more specific terms (35):
AT1G33940 AT1G76670 AT2G01210 AT5G18700 ATCSLB05 ATN CESA1 CESA10 CESA2 CESA4 CESA5 CESA6 CESA9 CEV1 CMT3 CSI1 CSLB01 CSLB02 CSLB03 CSLB04 CSLB06 CSLD1 CSLD2 CSLD3 CSLD4
CSLD5 CSLD6 CSLE1 CSLG1 CSLG2 CSLG3 IRX1 IRX3 MET1 PHIP1

Identifier: GO:0000281
Synonyms: cytokinesis after mitosis
Parent terms: is a cytoskeleton-dependent cytokinesis; is a mitotic cell cycle process
Child terms with annotated genes: plant-type primary cell wall biogenesis (28); zygote asymmetric cytokinesis in embryo sac (3); mitotic cytokinetic process (4)
